Organism: Mus musculus (genes given as human orthologs)
Source: Harmonizome dataset Allen Brain Atlas Adult Mouse Brain Tissue Gene Expression Profiles
Set type: tissue
Association: gene-tissue associations by differential expression of gene across tissues
Measurement: gene expression by in situ hybridization

High expression (1493):
NKPD1, EXOSC7, TMEM95, CENPF, TMEM97, AKT1, TIFAB, BCAN, ZNF346, RETN, DPH7, CD86, DCDC2, ARHGAP17, OSBPL2, CCDC32, RIPPLY3, ANXA4, TMEM45B, ZBP1, FGG, DPEP1, BUB3, CANT1, ZG16,
MIOX, CCL19, ANXA13, STMND1, EXOSC3, TBC1D8B, TIPIN, WFDC1, STAB1, SERPINB8, TMEM14C, TMEM273, CLCC1, TMEM79, PIK3R4, BCKDK, MTHFR, LMNA, SIRT5, MAP3K13, TMEM196, HADH, TXNRD2, CSNK1E, SERPING1,
UHRF1, MYPN, FGL2, VKORC1, GLS, GPX6, RNF38, GHRHR, RASSF7, ELOVL3, TM4SF4, SLC38A7, COL4A1, CHTF18, GPR142, PARP9, BIRC5, TTC14, GOLGA5, MEOX1, UCHL1, DDX47, DES, METTL18, TNS3,
ZNF410, C3orf52, ADM, FASTKD4, PLEK2, DCPH1, GRHPR, TAP2, FCER2, CCL2, USP19, BAIAP2L1, IPO4, ELL, BLOC1S4, TRAPPC5, ETAA1, PPP1R14D, TMEM165, SLC7A6OS, CETN3, ACOX1, CMKLR2, DDAH2, MAPK9,
GET4, PACC1, TRMT6, COL5A2, CACNG1, GAST, INTS8, SULT1C3, CPN1, FMO1, CBFA2T2, AKAP10, RPL37, FXYD5, SAV1, CYP39A1, RNF40, NXPH4, C1S, IMPA2, THAP2, CLIC1, CCNH, MAT1A, RNASE9,
HHAT, MBL2, PDIA5, DUOXA1, CHRDL1, SLC5A11, PTS, CDC42EP5, E2F3, SIRT3, KERA, CSHL1, CEP41, CLDN8, IFT70A, TRIM56, YTHDF2, SERPINA10, OR2T1, ASCL2, LMBR1L, TMEM209, AAR2, CCN4, TREX1,
RPP21, FGFR1, CFB, PALLD, DNAAF5, MKRN1, SLC7A5, OR1D2, SPTSSB, MYLK, UBASH3A, TMCO4, TMEM9B, HLA-DQA1, CYP3A5, FRMD5, P3H1, STK4, EDDM3B, ZNF518B, CAPS2, SERPINB12, CCDC127, GFPT2, WDR46,
PELI2, TM9SF4, SPON2, PLET1, POLD2, S100A6, HES7, FABP3, TBC1D10B, NUFIP1, TMEM184B, ABCA13, CERS3, EMP3, SYTL4, FASTKD5, TBCE, NKAIN4, MAP7D3, GPR174, MYL12B, TIGD3, SNCAIP, MAML3, RPS6KB2,
MOSPD1, MPZL2, DUSP13B, SCYL1, FBXO32, PARVG, RNF139, ALDH16A1, VTN, SELL, CHGA, EFCAB14, TIMP1, TTLL12, MGARP, C11orf86, GIN1, UBE2A, FBP2, RFC4, C2orf68, PPCDC, F3, NAB2, PLAC1,
CFAP418, LRTM1, ALG5, CSRNP1, SLC35A1, COX7A2, NRSN1, TMEM144, PPIH, GNAS, ZFP42, TP53RK, EFHD1, AADAT, CALR3, SPACA7, APOBEC3B, LIAS, PFKM, MYOZ1, CHPT1, DNA2, FBXO8, KDM4B, PDE6A,
SNRPD2, MACROH2A2, UPK1B, KRT14, EGF, HDGF, CP, RBM11, CXCR1, SLC15A2, PILRA, PLEKHF2, WDR55, SNAP47, CXCR2, FBP1, KIF18A, MCCC1, CTSK, PSMG2, SPRY1, ALDH9A1, LEFTY1, ATP6V1G2, ZNF263,
DPYSL5, DTNBP1, SRBD1, PIK3C2B, CYP26A1, DNAAF6, REC8, CHST7, COMMD3-BMI1, PABPC4, PPOX, IZUMO1, ABCC9, PLA1A, MYBPC2, COX16, CPE, TNFRSF11B, GBP7, TRIB3, CCDC77, RNF170, CD5L, AIMP2, FBLN1,
C1GALT1, CRIPTO, RTP2, GGCX, IL18BP, AIF1L, WASHC1, MYH7, XXYLT1, RTN4IP1, ALG9, SECTM1, P2RX7, FOXS1, TCF25, CENPQ, ZNF565, RGS7, SLA2, CARTPT, CAPN9, TMEM140, LZTFL1, CXCL10, MED27,
FAM178B, ITLN1, RNF185, EXOSC2, ZC3HC1, TRIM31, CMTM8, MTMR9, SUV39H2, C11orf24, DEGS2, OTOR, LOX, NOXA1, GNB1L, DND1, APOF, LDB2, COL9A1, ENPP1, DHRS11, FLT1, CDK20, ATL3, HSD17B2,
D2HGDH, CMC2, STMN4, SCNM1, TRAPPC2, HSPB7, BTN1A1, ATPAF2, ZSWIM3, ABHD14B, AGFG2, CCNB2, ZPR1, CBR1, ME2, MOGAT2, REEP3, SLC44A4, GRM6, LAMB2, SCARF2, PLA2G2C, STK3, PFDN2, GPX7,
GLB1L2, MZT2A, GJB2, HNMT, P2RX2, PSMG3, NUPR1, IL1R2, GTF2I, GEMIN4, PELO, PPP4C, CLCA1, NFYC, AATF, HYAL1, BICRA, RPL6, MATK, CLDN10, GLE1, GRM7, CUL7, SLX9, TXNIP,
BMX, IL20RB, GLIS2, GFI1B, ARMCX2, USP16, SCNN1G, CD300C, SNX11, KLK3, GIGYF1, TMEM106C, CHRM5, NANS, CATSPER3, MYOC, C2, YIPF7, ZFYVE19, STYXL1, MASP2, PLSCR3, TEX11, ST6GALNAC4, PLEKHF1,
G3BP1, COL1A1, PTDSS2, FAM76B, PELI1, IK, NME5, CIDEB, IRX1, PACRGL, MYOCD, JADE1, FHL5, ZFAND2B, ZNF623, MPPED2, MCRIP2, CD79A, H2AZ1, DNASE2, DAPK2, RECQL5, CRISPLD1, NUTF2, EVI2B,
TP53I11, SLC25A24, SLC33A2, SKIDA1, NDOR1, DNAJC24, TMEM161B, AXL, ADH7, FGB, SLC5A12, TNS2, SLC4A1, COL20A1, ATP6V0A4, SLC28A2, NLRX1, GPR34, SPAG1, AAAS, NPDC1, GJB5, ABCD4, DMWD, AARSD1,
RNPEPL1, PDIK1L, RAD51D, CD7, SASS6, PLCB3, TSC22D1, FZD2, ALDH2, RSU1, AADAC, OASL, HOXD10, TMUB1, GNMT, NAA15, EPHX3, COL4A5, AIRE, GPR156, NMRK1, MMP11, MATN1, ERCC8, REX1BD,
TRAM2, BTN2A2, ARPC1B, BCL2L10, ERCC5, IL13RA1, MMP9, HDC, LOXL3, NXPE2, EPB41L5, GALM, USP21, PGLYRP1, ABHD5, ARL6, ZBTB37, FCGRT, ZDHHC4, DNASE1L3, VWA1, VASH1, CFAP58, EXOC6, NLRP2,
TSLIG2, SAP18, SLC6A12, VPS16, MNS1, SLC22A12, EMG1, BMP15, PGM2, PRELP, ECHDC1, EIF3I, TNK1, ADAMTSL4, APOC4, ZC3H12D, SDF4, SMC5, DEPTOR, IRGC, LOC102723899, PIPOX, SLC25A35, FTCD, EDEM1,
CRIP1, NIPSNAP3A, CA3, ZNF354A, HCK, FARS2, CD74, LRRC42, JAML, RIPK1, HPN, NATD1, ZFP36, RNF115, F10, NALF1, CAV1, PSKH1, SARDH, CDC73, RGS1, CXCL13, IL1RN, NIF3L1, CCL22,
EBP, BARHL2, GUCY2C, DPH6, CDC16, APPBP2, IGF2, ARF6, MPP4, NUP155, MRPL32, WNT6, WEE2, GABARAP, RWDD2B, KCNE4, DCAF10, MCTP1, EMCN, SMTN, DHPS, DDI2, ARR3, TCL1A, HSD17B10,
CRTAP, PDK4, LAP3, THTPA, FAM161B, ZC3H8, IL6R, FHIT, BEND5, CRYZ, TXNDC11, RPS6KL1, ZHX1, MIA2, ACSL5, MSI1, TRIR, ZNF2, IL2RB, SYNPO2L, PPP4R1, SLC35F6, MOGAT1, HDAC5, DUS4L,
STARD10, SLC25A11, IL4, ALDH1L2, MFAP2, GJB6, TOR1A, PRDM9, DGKB, TAPBPL, PATL1, POLE3, UNG, TMPRSS6, ANGPTL7, ARMC12, UPF1, TEX44, SERP1, NFIL3, FAM53A, SERPINA12, SERPINA1, WIF1, LENEP,
ENKD1, MND1, CST11, NUDCD2, UGT2B28, FCF1, MBD3L1, CENPO, FXYD1, IL24, OPN1LW, ADI1, PRSS41, MAFK, MEPCE, AOX1, SDS, RPS6KA6, HTR3B, POU2F2, SLC16A10, PHKB, JUN, MYL9, C1orf50,
MTHFD2L, CREB3L3, TNXB, P3H4, PITX2, MYO5B, EVA1A, RYR2, TMEM185B, ABL1, PDC, POU2AF1, IGF2BP3, TMA16, ENG, SOCS4, GNB2, RLBP1, EMC3, KIF12, PABPC4L, ALPG, SMPD2, PPP1R1A, SLC67A1,
C1QTNF2, GLMP, RASSF1, RIOK1, BTG4, RABAC1, SEC31B, PLGRKT, BGN, TARS1, KIF22, DPM3, PROM2, NSMCE1, CBX2, USB1, FRG1, EMILIN2, WDR73, ENPP5, SUOX, CELA1, BID, EBI3, RHEBL1,
C1orf35, FIBP, SHISA9, ADAT1, RAB39A, AFM, MEF2B, IKZF1, DOCK7, TMT1B, MATN4, FBLIM1, TMEM234, UBL5, NAA80, SLC34A3, C1D, LRRC45, C19orf47, USP24, HYAL4, CCNB1, PRR5, RPL12, BTC,
LRRC40, OSGIN1, YAE1, PLEKHO2, ARID3B, RIN2, GTF2E2, TMEM176A, MPPE1, MACROD1, B3GALT4, PKIG, PARD6G, IDNK, NFATC2IP, DRAM2, CSK, VSNL1, OCSTAMP, GTF2A2, MKLN1, GPR22, FEZ1, CD180, EDF1,
HGD, HIPK3, FASLG, ATP6V1C1, AP4B1, LRRC10, PDGFRB, SLC17A2, CTXN2, GRAP2, ALDH18A1, KCNMB3, TSPAN8, HYKK, RFC3, DDX3Y, CD300E, SMIM3, TRAF5, UTRN, CINP, APBB1, EPHA8, CST8, GNAO1,
NOS3, ACCS, IL17RC, APOC2, FBXL5, IGFBP7, CREM, SLC5A2, SMC1B, EML6, TNNI3, ADGRL2, WNT3A, SMAD2, TGFB1I1, C3, MYL6B, CCDC28B, AQP3, CNOT4, ORC5, PLEK, TOR1B, FGF14, PHEX,
CACNB2, CYB561D2, MRPS12, TMEM38B, MYOT, ASF1B, CELA2A, EPHB3, CST5, SLC5A9, TFPI, ACTL7B, CRIP3, NXNL1, FANK1, ZDHHC13, CALCRL, ARRDC2, CD248, SFT2D2, HOOK3, FOLR2, LAIR1, TMPRSS11D, MUSTN1,
VMA22, FREM2, SNX9, NUDT1, ARMCX3, ABHD16A, GLRX2, ALPK1, MYOM3, CCNE2, NGDN, LMTK3, RYR3, MPO, FREM1, IGSF1, YJU2, ZNG1A, LAT2, CD96, SLIT2, RFX7, RPL17, SVBP, MEIOC,
CLN3, CREBZF, PANX3, KATNA1, THUMPD1, VWA5A, PLA2G4A, CD320, COL11A1, BRD8, CNGA2, BNIP3, RAD51AP1, ANKRD10, SERPINA11, ANKMY2, P2RY10, H2BC10, MORN3, KATNBL1, NPR2, P2RY1, TMPRSS7, UGT1A3, IL38,
GRINA, ARG1, ERCC6L, OR52D1, ACOXL, SLC26A2, PIEZO2, DMTF1, CDC25A, RPAP2, MAD2L1, PEAR1, CMPK1, MAGEB16, PWP1, ZNF664, FKBP9, APOA4, SWSAP1, LANCL1, RNF144B, ACRV1, HECA, KRT7, FLYWCH2,
PIWIL4, RBM47, ERBB2, MAPKAP1, TMEM219, KDF1, PCBD1, NCS1, PTPRCAP, CTSS, LTB4R, WIPF1, AHNAK, RASGRP3, TNRC6A, ITGB5, MLF1, BSG, ACKR5, SRD5A1, KRT25, OXGR1, ESRP1, RBPMS2, SHROOM1,
CCL17, ABCB11, MLC1, GGT1, COQ4, PAFAH2, SDC4, COL6A2, PCBD2, USHBP1, NUF2, SHISA2, NLRP5, ZNF658, CRABP2, DNAAF2, DERA, PNLIP, KCTD21, TAS2R16, MAFG, VWF, SRP72, MEP1A, TRIML1,
PNPLA2, CPLANE1, TGS1, PAH, NUDT16, UFSP1, ARRDC1, DNAJC19, ARMC8, ALKBH3, LYSMD3, ALKBH8, ZNF567, CDCA7, CDKL4, LRRC8D, LDB1, LIME1, ATG7, CCN2, TERF1, GPC6, KAT8, ATP8B2, DAPL1,
NOP16, LAD1, OAZ1, MAPK12, TNFRSF19, GNPAT, LMAN1L, SLC25A32, PCP4, NHLH1, RASSF6, TSPOAP1, IL13RA2, CFAP68, RPS13, BSPRY, SPATA4, IGFBPL1, CYP2E1, CLDN5, BUB1, STAT5A, DEF8, ASB15, RNF180,
RFX1, BAZ2B, RRAS2, SLC33A1, SAMSN1, RNPS1, GPX8, ELOF1, ARHGEF1, CDC20, COP1, ART4, DNAJB12, RBMX2, ARID3A, XBP1, LMF1, TMEM117, SOD3, RHBDF2, HNRNPLL, TSLIG1, FGFBP1, TRIM27, DPF2,
C18orf54, OLFML1, MATCAP1, SEPTIN5, MUC13, SCARA5, MYH4, CYP1B1, FBXO2, CPSF4L, GATA2, GRM2, MTMR10, MSRB2, UBE2O, NDUFB4, ANGPT2, NUP43, ACOT8, CDKAL1, MOB3B, PPP1R16A, PLSCR1, SRGAP1, KDM8,
TSEN34, RMND5A, PCDHGA12, TMEM201, THBD, IL21, C2orf80, PRKAG2, GMPS, BRCA1, KMT5C, SERPIND1, HPX, LDOC1, ITM2B, KCNJ8, PHLDA1, EPYC, PCSK1N, NAGA, CYP4F8, NOP9, ZNRF1, BATF3, LMBRD1,
THOC3, EPHX1, DCTD, IRAK1, NPFF, RCAN1, NRP2, TOP3B, BSX, MTHFD2, PLD2, STAT5B, SLITRK6, SPACA3, CKAP2L, OR7A17, PHKA2, SMOC1, AP5B1, GBA1, ABCG2, SMC2, EFTUD2, PSMD10, ISL2,
SHQ1, SSRP1, RBM4B, HGFAC, SGIP1, CWC15, EIF4EBP1, BPI, VRK2, MRPS35, ALDH1L1, TMEM168, NUDC, CLNK, COMMD8, MFSD6L, SLC6A14, AFF3, SYNGR2, ENKUR, SLC51A, TMEM204, LIG1, HAO1, TIMM50,
STK11IP, SEMA4G, SIGLECL1, RIMOC1, ARHGEF17, MMP12, TIPARP, CHAD, LCTL, SMAGP, PKD1L1, NTMT1, IL17RB, RPL7, CYP4F22, ELF3, PDE4B, GPR55, NLRC4, RCBTB2, VPS33A, SSBP1, POFUT3, VDR, EPHB1,
NAPRT, BAIAP2L2, ESCO2, VPREB3, WNT8A, RWDD4, FCER1G, AQP7, GALNT13, PGLYRP2, NUBP2, EPX, KCNH8, OSR1, SAA2-SAA4, MMAA, DLX1, DERL2, NECAP2, G6PC1, ANAPC13, RPS25, TCTA, IFIT1B, SBNO2,
CORO1C, RAB29, CAVIN2, MELTF, SSBP4, JUND, ODF2L, ZSCAN20, CPSF3, MRC1, PAK1, ECH1, ARL2BP, PNN, FOXRED2, USP1, INO80C, USE1, RABL3, L2HGDH, STAT1, BIK, WBP4, PNMT, MAGEB1,
ARL14, PRKAA2, PRSS23, LRIT1, HSD3B1, KRCC1, PLBD1, RAB30, B3GNT8, SLC35A4, TYW5, NYX, GPN3, PTGS2, NRG4, LYZ, ANPEP, TESK1, RNASE4, TSR3, RPS27L, SFSWAP, CXCL16, METTL21A, AVPR2,
NAA60, ATP5IF1, ACTR5, C2orf42, ADAMTS2, UNC119, KANSL1, ZNF644, SPMAP2L, SPAG11B, ANKS4B, ATF3, OR2V2, CCS, POSTN, FOXJ3, RUBCNL, CIAO3, PTRH2, CHD2, BNIP2, L3HYPDH, PHOSPHO2, PROC, LTF,
NELFE, CSN2, IFITM3, RBP1, HADHB, AMDHD2, PDE9A, TCIM, CARHSP1, DENND10, MAN2A1, CDK18, SFXN2, ADAMTSL5, ADCYAP1, FGFBP3, ZSCAN22, CXCL17, FKBP6, VIL1, RAB27A, CYP7B1, HAUS4, SCG2, NEK5,
TTC3, TLX2, IDO2, CDC14A, LYRM9, HEMGN, SDSL, KRTCAP3, FIS1, GSTA3, ADAM28, RCC1, CCDC169-SOHLH2, NDUFV3, MRM2, CNGA4, SLAMF7, EFCAB7, TEX261, TMLHE, RBM38, AKR1B10, NCK2, HLX, PRSS50,
FOXB1, SPTB, WIPF2, TRIM28, CMSS1, GNG5, PSMB3, AVPI1, MMP28, MCM2, TNFRSF21, CCL4, EARS2, HAUS8, ABHD4, METTL22, BCL2L11, SEC61B, DDX5, RHPN1, DNASE1, ADAT2, PROKR2, TSLP, PAX9,
CDH3, SNX6, CNN1, TRIM54, HSP90B1, MGAT1, SPTA1, CHIA, CDKN2B, ATP5PD, EPM2AIP1, SPTBN4, TMC6, LPXN, COG2, GRHL1, REG3G, RNASE2, FABP5, MMP3, EMC9, CIZ1, SKAP1, KRT17, CCL28,
NDUFAF1, DBR1, UXT, DRAM1, MCM6, SYT13, AMOTL2, POLR1G, EIF4A3, MED7, NT5DC1, AMACR, SEMA4A, ADAMTS12, INHBC, CCDC106, LCA5L, FGFR3, MED31, GLO1, LILRA5, IL33R, ERP44, TAF9, TCEAL7,
ICAM2, INTS9, CES4A, PPM1D, CTNS, UBE2Q2, RAPSN, TAC1, OR51T1, RNF135, MAEL, INSL5, NRM, CSDC2, TRPT1, KEAP1, DENND4B, EXOC3, ASB9, DCN, HSD17B13, ASB4, KCNK13, SLC2A4, TDRD3,
LIPT1, FGF19, NIPAL2, FIBIN, GHR, WBP1, IRF1, SUCNR1, TSLIG3A, ALPI, DHFR, ZDHHC19, CELSR3, PLA2G12A, OR4C3, NRIP2, ARHGAP24, MYCBPAP, ERI1, PPEF2, TAF1D, CPXM2, CDK15, EFR3B, SPINK1,
EMC6, TAPBP, FOXL1, CDH23, MYEF2, NRROS, PLA2G15, ITIH5, TMEM145, GPER1, TLR6, GZMK, ANKRD29, LSM14A, PTPN13, CD200R1, UQCRC1, UEVLD, FBRS, PTPN22, SH3PXD2B, NOX4, RASSF9, EIF2B3, KHK,
PER3, SSH3, ENTPD1, NLE1, SLC6A11, PRMT6, KIAA1328, ARHGEF2, PCDHB14, GPR85, FGF8, ACADS, PDLIM2, PPAT, TLR2, NCOA2, PPM1M, RASSF2

Low expression (139):
- MTDH (metadherin)
- RALGPS1 (Ral GEF with PH domain and SH3 binding motif 1)
- CREBBP (CREB binding lysine acetyltransferase)
- RAB39B (RAB39B, member RAS oncogene family)
- NQO1 (NAD(P)H quinone dehydrogenase 1)
- KCTD2 (potassium channel tetramerization domain containing 2)
- WTAP (WT1 associated protein)
- MYDGF (myeloid derived growth factor)
- ZNF48 (zinc finger protein 48)
- EIF5B (eukaryotic translation initiation factor 5B)
- CUL9 (cullin 9)
- ZBTB33 (zinc finger and BTB domain containing 33)
- TNMD (tenomodulin)
- NIT1 (nitrilase 1)
- PCCB (propionyl-CoA carboxylase subunit beta)
- MTIF3 (mitochondrial translational initiation factor 3)
- ENTREP2 (endosomal transmembrane epsin interactor 2)
- DCAF15 (DDB1 and CUL4 associated factor 15)
- PSME2 (proteasome activator subunit 2)
- SOWAHD (sosondowah ankyrin repeat domain family member D)
- NSUN7 (NOP2/Sun RNA methyltransferase family member 7)
- TP73 (tumor protein p73)
- TMEM86B (transmembrane protein 86B)
- WDR59 (WD repeat domain 59)
- SEL1L (SEL1L adaptor subunit of SYVN1 ubiquitin ligase)
- H2AJ (H2A.J histone)
- SGCB (sarcoglycan beta)
- NET1 (neuroepithelial cell transforming 1)
- USP5 (ubiquitin specific peptidase 5)
- NSMCE3 (NSE3 component of SMC5/6 complex)
- ABCB8 (ATP binding cassette subfamily B member 8)
- PRDM10 (PR/SET domain 10)
- ROBO3 (roundabout guidance receptor 3)
- STAC (SH3 and cysteine rich domain)
- MNAT1 (MNAT1 component of CDK activating kinase)
- UBE2E1 (ubiquitin conjugating enzyme E2 E1)
- BBIP1 (BBSome interacting protein 1)
- R3HCC1L (R3H domain and coiled-coil containing 1 like)
- POR (cytochrome p450 oxidoreductase)
- SKIC2 (SKI2 subunit of superkiller complex)
- METTL1 (methyltransferase 1, tRNA methylguanosine)
- ZNF385B (zinc finger protein 385B)
- KCTD6 (potassium channel tetramerization domain containing 6)
- LRRC19 (leucine rich repeat containing 19)
- RNF217 (ring finger protein 217)
- ZBTB46 (zinc finger and BTB domain containing 46)
- FAM171A1 (family with sequence similarity 171 member A1)
- KLF9 (KLF transcription factor 9)
- ZNF585A (zinc finger protein 585A)
- HEXB (hexosaminidase subunit beta)
- CAMKMT (calmodulin-lysine N-methyltransferase)
- ASAH1 (N-acylsphingosine amidohydrolase 1)
- XK (X-linked Kx blood group antigen, Kell and VPS13A binding protein)
- BCL2L15 (BCL2 like 15)
- RDH14 (retinol dehydrogenase 14)
- CDK8 (cyclin dependent kinase 8)
- ZNF704 (zinc finger protein 704)
- GPATCH1 (G-patch domain containing 1)
- BCAS2 (BCAS2 pre-mRNA processing factor)
- REV3L (REV3 like, DNA directed polymerase zeta catalytic subunit)
- USP44 (ubiquitin specific peptidase 44)
- HSF1 (heat shock transcription factor 1)
- TRMT44 (tRNA methyltransferase 44 homolog)
- PASK (PAS domain containing serine/threonine kinase)
- YEATS2 (YEATS domain containing 2)
- SLC25A16 (solute carrier family 25 member 16)
- PPP3R1 (protein phosphatase 3 regulatory subunit B, alpha)
- JMJD1C (jumonji domain containing 1C)
- CTRB2 (chymotrypsinogen B2)
- DDX10 (DEAD-box helicase 10)
- LYPLA2 (lysophospholipase 2)
- FOXP4 (forkhead box P4)
- COPS8 (COP9 signalosome subunit 8)
- UXS1 (UDP-glucuronate decarboxylase 1)
- SEC23IP (SEC23 interacting protein)
- CSE1L (chromosome segregation 1 like)
- TINAG (tubulointerstitial nephritis antigen)
- OAZ3 (ornithine decarboxylase antizyme 3)
- ABCA4 (ATP binding cassette subfamily A member 4)
- ZNF597 (zinc finger protein 597)
- GDF11 (growth differentiation factor 11)
- DHH (desert hedgehog signaling molecule)
- KHNYN (KH and NYN domain containing)
- TTLL4 (tubulin tyrosine ligase like 4)
- IMPA1 (inositol monophosphatase 1)
- RO60 (Ro60, Y RNA binding protein)
- NAT10 (N-acetyltransferase 10)
- ATXN2 (ataxin 2)
- RASEF (RAS and EF-hand domain containing)
- WWC2 (WW and C2 domain containing 2)
- INSC (INSC spindle orientation adaptor protein)
- ZC3HAV1L (ZC3HAV1 like)
- TDP2 (tyrosyl-DNA phosphodiesterase 2)
- ZC3H7B (zinc finger CCCH-type containing 7B)
- SRSF9 (serine and arginine rich splicing factor 9)
- BICD1 (BICD cargo adaptor 1)
- TECPR2 (tectonin beta-propeller repeat containing 2)
- TSKS (testis specific serine kinase substrate)
- SAFB2 (scaffold attachment factor B2)
- IKBKG (inhibitor of nuclear factor kappa B kinase regulatory subunit gamma)
- CTSG (cathepsin G)
- PIK3CB (phosphatidylinositol-4,5-bisphosphate 3-kinase catalytic subunit beta)
- ZBED3 (zinc finger BED-type containing 3)
- LYPD6 (LY6/PLAUR domain containing 6)
- RPS6KA1 (ribosomal protein S6 kinase A1)
- ARL4D (ARF like GTPase 4D)
- NELL1 (neural EGFL like 1)
- CREG1 (cellular repressor of E1A stimulated genes 1)
- SRGAP2 (SLIT-ROBO Rho GTPase activating protein 2)
- WDFY1 (WD repeat and FYVE domain containing 1)
- GSE1 (Gse1 coiled-coil protein)
- LMTK2 (lemur tail kinase 2)
- RIMS1 (regulating synaptic membrane exocytosis 1)
- NUP188 (nucleoporin 188)
- SYNE4 (spectrin repeat containing nuclear envelope family member 4)
- PNPLA5 (patatin like domain 5, triacylglycerol lipase)
- POLD3 (DNA polymerase delta 3, accessory subunit)
- RUVBL2 (RuvB like AAA ATPase 2)
- RAB11FIP2 (RAB11 family interacting protein 2)
- PRELID3A (PRELI domain containing 3A)
- TENT4A (terminal nucleotidyltransferase 4A)
- CTR9 (CTR9 component of Paf1/RNA polymerase II complex)
- KAT6A (lysine acetyltransferase 6A)
- GFOD2 (Gfo/Idh/MocA-like oxidoreductase domain containing 2)
- HECTD1 (HECT domain E3 ubiquitin protein ligase 1)
- ATP5MF-PTCD1 (ATP5MF-PTCD1 readthrough)
- CPNE4 (copine 4)
- PPP4R2 (protein phosphatase 4 regulatory subunit 2)
- NUP62 (nucleoporin 62)
- STAP1 (signal transducing adaptor family member 1)
- PTGES (prostaglandin E synthase)
- PDE10A (phosphodiesterase 10A)
- NPTX1 (neuronal pentraxin 1)
- RDH11 (retinol dehydrogenase 11)
- RUFY1 (RUN and FYVE domain containing 1)
- ST6GALNAC2 (ST6 N-acetylgalactosaminide alpha-2,6-sialyltransferase 2)
- PLPBP (pyridoxal phosphate binding protein)
- PDCD10 (programmed cell death 10)
- ABCG1 (ATP binding cassette subfamily G member 1)

Gene list: mammillary part of THyB
